Gene list: KTN1-AS1
Species: Homo sapiens
Database: Enrichr library lncHUB lncRNA Co-Expression
Set type: genes whose expression correlates most with the named gene across public RNA-seq samples
Resource: https://amp.pharm.mssm.edu/lnchub/

Genes (100):
- PMS2 (PMS1 homolog 2, mismatch repair system component)
- CCDC86 (coiled-coil domain containing 86)
- HEATR4 (HEAT repeat containing 4)
- NIFK (nucleolar protein interacting with the FHA domain of MKI67)
- RIOK1 (RIO kinase 1)
- LRR1 (leucine rich repeat protein 1)
- WDR53 (WD repeat domain 53)
- TTLL5 (tubulin tyrosine ligase like 5)
- NLE1 (notchless homolog 1)
- VIPAS39 (VPS33B interacting protein, apical-basolateral polarity regulator, spe-39 homolog)
- KTN1 (kinectin 1)
- CPSF2 (cleavage and polyadenylation specific factor 2)
- WDHD1 (WD repeat and HMG-box DNA binding protein 1)
- EIF2S1 (eukaryotic translation initiation factor 2 subunit alpha)
- CENPP (centromere protein P)
- CCNK (cyclin K)
- PPP2R5E (protein phosphatase 2 regulatory subunit B'epsilon)
- CDYL (chromodomain Y like)
- MCC (MCC regulator of Wnt signaling pathway)
- EXOSC2 (exosome component 2)
- DPH6 (diphthamine biosynthesis 6)
- METTL8 (methyltransferase 8, tRNA N3-cytidine)
- PWP1 (PWP1 homolog, endonuclein)
- WDCP (WD repeat and coiled coil containing)
- FRMD6 (FERM domain containing 6)
- CMSS1 (cms1 ribosomal small subunit homolog)
- CCT3 (chaperonin containing TCP1 subunit 3)
- B3GALT9 (beta-1,3-galactosyltransferase 9)
- L2HGDH (L-2-hydroxyglutarate dehydrogenase)
- TYSND1 (trypsin like peroxisomal matrix peptidase 1)
- RIOX1 (ribosomal oxygenase 1)
- IPO4 (importin 4)
- NTAQ1 (N-terminal glutamine amidase 1)
- DDX28 (DEAD-box helicase 28)
- AHSA1 (activator of HSP90 ATPase activity 1)
- CCT4 (chaperonin containing TCP1 subunit 4)
- SUPT16H (SPT16 homolog, facilitates chromatin remodeling subunit)
- TDP1 (tyrosyl-DNA phosphodiesterase 1)
- TFAP2A (transcription factor AP-2 alpha)
- ZC3H8 (zinc finger CCCH-type containing 8)
- ATG14 (autophagy related 14)
- PSMC6 (proteasome 26S subunit, ATPase 6)
- FANCM (FA complementation group M)
- PYGL (glycogen phosphorylase L)
- CLMB (calcimembrin)
- SNAPC1 (small nuclear RNA activating complex polypeptide 1)
- TTC27 (tetratricopeptide repeat domain 27)
- WDR43 (WD repeat domain 43)
- PRMT3 (protein arginine methyltransferase 3)
- ZBTB9 (zinc finger and BTB domain containing 9)
- MTERF3 (mitochondrial transcription termination factor 3)
- MCTS2 (MCTS family member 2)
- WDR20 (WD repeat domain 20)
- MNAT1 (MNAT1 component of CDK activating kinase)
- KIAA0586 (KIAA0586)
- TOMM20L (translocase of outer mitochondrial membrane 20 like)
- FCF1 (FCF1 rRNA-processing protein)
- PNO1 (partner of NOB1 homolog)
- NUP35 (nucleoporin 35)
- RBM45 (RNA binding motif protein 45)
- ZNF410 (zinc finger protein 410)
- NGDN (neuroguidin)
- TRMT5 (tRNA methyltransferase 5)
- FAM220A (family with sequence similarity 220 member A)
- UTP15 (UTP15 small subunit processome component)
- CNIH1 (cornichon family member 1)
- GEMIN2 (gem nuclear organelle associated protein 2)
- ZNF16 (zinc finger protein 16)
- TIMM9 (translocase of inner mitochondrial membrane 9)
- DUS4L (dihydrouridine synthase 4 like)
- CINP (cyclin dependent kinase 2 interacting protein)
- CHURC1-FNTB (CHURC1-FNTB readthrough)
- PUS7 (pseudouridine synthase 7)
- TYW2 (tRNA wybutosine-synthesizing protein 2)
- VRK1 (VRK serine/threonine kinase 1)
- SNAI2 (snail family transcriptional repressor 2)
- RAB38 (RAB38, member RAS oncogene family)
- POLE2 (DNA polymerase epsilon 2, accessory subunit)
- PALB2 (partner and localizer of BRCA2)
- NAA30 (N-alpha-acetyltransferase 30, NatC catalytic subunit)
- SOX15 (SRY-box transcription factor 15)
- MGME1 (mitochondrial genome maintenance exonuclease 1)
- CDCA4 (cell division cycle associated 4)
- EIF1AD (eukaryotic translation initiation factor 1A domain containing)
- KLC3 (kinesin light chain 3)
- DCAF4 (DDB1 and CUL4 associated factor 4)
- RPP40 (ribonuclease P/MRP subunit p40)
- WDR89 (WD repeat domain 89)
- TOP1MT (DNA topoisomerase I mitochondrial)
- NUP37 (nucleoporin 37)
- ALKBH1 (alkB homolog 1, histone H2A dioxygenase)
- TOX4 (TOX high mobility group box family member 4)
- SNW1 (SNW domain containing 1)
- FAM86C1P (family with sequence similarity 86 member C1, pseudogene)
- SLC3A2 (solute carrier family 3 member 2)
- PRMT5 (protein arginine methyltransferase 5)
- ZNF2 (zinc finger protein 2)
- MED6 (mediator complex subunit 6)
- HOMEZ (homeobox and leucine zipper encoding)
- RSL1D1 (ribosomal L1 domain containing 1)
